Factor: TP63 (tumor protein p63)
Species: Homo sapiens
Database: ChIP-Atlas target genes
Method: ChIP-seq peaks within 1 kb of the transcription start site, averaged over public experiments; at most 1,000 genes are listed

Genes ranked by mean peak score (1000):
TRIM32, ASTN2, AXL, HRAS, PANK1, MDM2, INKA1, TP53I3, PIDD1, TYSND1, DHRS3, FLOT2, DCP1B, ZNF56P, RILPL1, FAU, OTUB1, RNASEH1, BBC3, RPS27L, SRA1, TRAF4, REV3L, RAPGEFL1, UGT1A6,
SYTL1, TMEM95, HRCT1, HSPA4L, CRPPA, IFI16, PARD6G, UQCC1, CORO2B, AEN, DDX59, SEMA3F, PHLDA3, SEMA4B, CDKN1A, SERPINB5, RXRA, FGFR2, PXN, AKR1B10, RHBDL1, ADIRF, CMBL, SLC2A9, LCE1E,
AP2A1, MBD6, PTCHD4, RNASE7, SLC25A45, TMEM40, CDC42SE1, GBE1, CSTA, SLC1A5, SPATA18, ZNF658, IKBIP, APAF1, TP73, CPNE8, SACK1B, GPX1, GJB5, PRKAB1, RNF19B, PDE4C, ZNF581, SNCG, DFFB,
CEP104, DGKZ, RP1L1, PMAIP1, ZNF385A, ATP2B4, MAP3K7CL, NME1-NME2, NME1, CD82, BBOX1, GASK1B, CFLAR, MARK4, MR1, SH3BP4, ANKRD22, CCNG1, DOK7, TRIAP1, ANKRD65, ARAP1, PRDM11, TMEM237, EIF2B2,
SCN4B, DNAH3, UTP15, ANKRA2, PCNA, TET3, HABP2, NRM, NTF4, EGFR, SLC12A4, RIOK3, E2F7, REEP4, SERPINE1, FRMD6, FDXR, SEPTIN9, TSKU, ARHGDIB, TRPM7, MIMS2, MT2A, UQCC5, MFGE8,
ADGRG1, SYNE2, PGAP1, PRDM1, RIN1, RBM47, IL38, CHRNB1, RNF187, SEMA6A, SP110, KPLCE, KANK1, MTMR1, PPIA, FERMT1, NDE1, SESN1, LOC100129484, AQP10, RAPGEF5, LCE1B, CPEB2, RNF144B, PEX39,
ZFP57, FBXW7, APOBEC3H, IL12B, WFDC5, PMVK, METTL8, DCAF17, ACTA2, TMIE, ALS2CL, GNAI1, CLCA2, ANXA8, RPS19, NPIPB8, HOMER3, SVIL, MTA2, SMIM15, RNF43, ELK3, DEF6, SLC41A3, NPIPB5,
SLC35D1, CCDC146, EPS8, ELF4, CEP120, ZNF25, EIF3M, DST, TRIM22, PKP3, ZNF524, KRT5, ETNK1, GCSAM, FZD6, SLC25A28, S100A14, KCTD1, FBLN2, DUS3L, RALGPS1, NPIPB12, ANXA8L1, PTGES, PROCR,
VGLL3, BRMS1L, BCL9L, MTRNR2L2, NPIPB3, WDFY2, LAMA5, BEGAIN, PDCL3, PPP2R3A, TMEM68, SEMA3C, CCPG1, PIERCE2, SRGAP3, ANAPC4, ZNF440, FBXO27, CLTRN, TGS1, IGFBP2, PPM1D, ASCC3, CDHR2, TEPSIN,
NDUFAF8, GOLIM4, NPIPB4, UBASH3B, MYORG, ICAM4, SHROOM2, POM121C, RNF130, ZMAT3, ABLIM1, GRHL3, ACVR2B, BLOC1S2, PBRM1, GNL3, ERCC1, TXLNA, STK24, LIMS1, MYNN, ABTB3, GABPB1, VPS33B, NPIPB6,
TNFRSF10D, TRIP6, PPP4R3A, CCDC30, PRDM5, SLA2, ZNF513, NCF4, POU2AF1, FOXK1, LRPAP1, NUP214, CCDC34, MORC3, RELL1, TRIM74, TRIM73, BAX, MAP3K12, RIC1, LZTS2, ZNF239, CAV2, TAGLN2, FRMD8,
IER3, PLS3, CROT, WDR43, PLK3, NPIPB11, CKAP2, NPIPB9, LY6K, NPNT, IL31RA, INAVA, ERAP1, ACSL1, NR1H3, ACP2, TCOF1, FANCI, TRMT9B, CNTNAP3, KSR1, DHX8, UNK, DAPP1, FABP5,
MTRNR2L8, BLCAP, B4GALT1, LTB4R2, ITGB4, DSC1, INPP4B, TEX9, CSNK1E, RFX7, ADGRF5, DDB2, SSR4, IDH3G, SERPINB13, RAB7B, FAM110A, SLC27A3, CXCR2, TRIM29, HMOX2, UGT2B7, AKR1C1, ZSCAN10, WNT4,
LYSMD4, TSLIG3C, SRP68, CCL27, PINLYP, TNFAIP8, RDX, ISYNA1, PICALM, FUT1, BCL2L11, CIAO2B, CES2, EPHA2, CKMT1B, DDR1, MGAT1, WNT5B, PERP, PRICKLE3, ATG7, TRAPPC3, HOXD11, NOC3L, DUSP6,
CKMT1A, TMPRSS11F, CHD7, ADRB2, PDE4D, PRPF6, ZFP91, LPXN, ZXDB, FOSL1, HIVEP2, KCNJ15, IRF2BP1, HNRNPH1, TIGD2, PRNP, PPP2R5A, USO1, GHR, FRMPD2, PPP1R1B, PLAC8, TNIP3, BCAP31, ABCB6,
SAMD10, MON2, FETUB, ISCU, PLEKHB1, ZKSCAN5, CASP1, ZXDA, NUCKS1, ARL14EP, ACTR1A, ARFGAP3, RGS16, ZFYVE16, UNC13D, ADAP1, BLMH, S100PBP, PRKG2, ZNF561, OLFM2, CIMAP1C, PARP10, FAM185A, TFAP2A,
SUFU, CLP1, H2BC12, FAAP20, H2AC12, DNAI3, ADISSP, PTBP3, KRT15, GPD1L, LIF, SMYD2, CCNT1, UBA1, ABCA13, ZFYVE1, ZNF451, C12orf71, SEC16B, KIAA1586, EDA2R, JADE2, VPS35, CD36, PLAT,
BTBD10, COL17A1, ZNF777, MAMDC2, CSF1, FGF1, TMIGD1, HHAT, FYB2, TRAK1, DPP9, REPIN1, EIF2S2, HCLS1, ALG1L1P, GPR87, TSPAN4, POLR2L, CAPG, CERS3, B3GNT8, LRP1, KDM6B, NADSYN1, ZNF219,
HSD17B3, MAB21L4, TNFRSF10B, ANKRD2, APOD, SUN1, PROM2, TCF4, SLC20A2, FAM240C, SLC39A11, GGT6, PYHIN1, CYP2W1, COL23A1, NFIX, PDPN, TNFSF15, ZSCAN4, CNTNAP3B, RPS6KA1, ZCCHC8, STX6, TMEM253, BCL10,
TFAM, F11R, AHCY, SLC20A1, CCDC90B, PKP4, CCDC148, MICALL1, CAMP, MRTFB, WRNIP1, INKA2, MPZL2, ZNF337, RABGAP1, FEZ1, INPP5B, PLXNB3, HOXC13, DPY19L4, KRTAP29-1, ACADL, SEM1, TRIM56, FLRT2,
EBAG9, GRK7, FBLIM1, SULT6B1, CEBPZOS, PTP4A1, LGALS8, ALDH3B1, SFXN5, SYT8, FHAD1, ZNF683, COBLL1, AMACR, RDH14, MYL5, NRARP, SLC52A1, RTP1, HOMER1, LAMB3, ESRP2, RAB3IP, SMTN, PAK6,
CSF2, H2BC10, H2AB3, H2AB2, H2AB1, F8A3, F8A2, F8A1, ITPRIP, MUS81, FXYD2, ZNF750, KLHDC7A, RHOBTB2, PLEKHG6, FLNA, PHAX, PRRG4, NBPF3, F8, ELAC2, TSPAN14, EXOSC9, SYT1, GSTP1,
CEP63, ANAPC13, ZNF84, SESN2, TBC1D10A, SFN, ALOX12, NCOR1, DHRS7C, MAP1LC3B2, IQANK1, SACK1H, KIAA1217, TBC1D12, ZNF420, MRE11, ANKRD49, TBC1D9, BANF2, BDKRB1, LUZP1, GMCL1, GLS2, RAD51C, LUC7L2,
CCDC12, MORC4, ALDH7A1, FCRLA, RPP30, FCHO2, HAUS5, XKR9, LACTB2, FAM193A, ACER2, ELAPOR2, AKAP9, TRUB1, YES1, EFCAB8, RAPGEF2, PITPNM1, CHRM3, DRAM1, SLC39A10, ADGRG5, SERTAD4, WDR81, CASTOR1,
NUAK1, IZUMO1R, OR13J1, MIER2, CMSS1, DRAP1, C11orf68, CDKN1B, DSC3, ASS1, PSMC3IP, KRTAP2-4, BNC1, CPSF4, DENND1B, BTRC, DNAJC5, BRWD1, SRPK2, CSNK1A1, NEDD8-MDP1, NEDD8, GMPR2, DHRS7B, PRKN,
PACRG, ARID1B, UTP23, RABEPK, PTTG1, NHS, MND1, RABGGTA, SEC61A1, ORAI3, PPIB, GABRR1, GJB7, CUL9, LCE1C, CFAP92, EVPLL, FRK, RGPD2, RGPD1, POU2F3, ACP3, MCC, TMF1, ASH1L,
ABCA5, PGRMC2, STT3A, OAS2, SRPX2, CCM2, FILIP1L, MFN2, ZNF430, S100A2, PRKAR1A, CTXN3, IQCE, VSIR, CBR4, PPIH, NCS1, RNF135, ADAP2, MAD1L1, LAX1, ATAD2B, ERF, ACP7, AMZ2,
RPN2, MROH8, ZBED11, ALKBH5, CMYA5, VBP1, IFT43, PACS1, ANKDD1B, TMA16, PAK5, STRADA, HOPX, WIPI2, GPR143, KLK6, SAC3D1, SH3TC2, DGKH, TNFRSF10C, SLC2A4, TGM2, TANC1, TAFA2, SPDYE14,
SPDYE10, EDARADD, EDNRA, IL11, FMR1, KRT75, MYOM3, MANEA, ARHGAP12, RB1, PCNP, GCNT2, ANXA1, RPLP1, NUTM1, NOP10, RCOR3, TBK1, P2RX7, ARIH1, ECHDC2, ZCCHC3, PIK3C2B, BTG2, LYPLA2,
ZBBX, NEK10, DKK3, USPL1, ASPH, PPP1R18, TNFAIP1, CDYL, COX20, TACC1, RPS8, IFT20, ANXA7, PRM3, TCAIM, FGR, BACH1, BTNL8, C1orf116, EIF3D, SULF1, SYTL3, ANKUB1, MAPKAP1, SNRPE,
NLRP1, GPR137, HSF1, AGAP3, COX6B2, TOR1A, TPST2, STARD6, C18orf54, VWA5B2, GUCA1C, GPR62, XTBD1, SPA17, SIAE, SERINC5, POLA2, BCL6, MRPL4, FBN2, KIF25, RPL21, P2RY1, CARD10, GPSM3,
ACOT6, RASSF10, CFAP77, STING1, ZNF230, XPC, LSM3, GRHL2, CAMKK2, NBPF1, SYDE2, SCHIP1, ZFP64, MLF2, PSMA6, HLCS, EVPL, MAST4, SHOC1, GDF15, CYSRT1, TPMT, KDM1B, DUSP9, TP53,
AXIN2, AIG1, TPM4, PLEC, HSPE1-MOB4, HSPE1, HSPD1, PIGW, PGK1, DQX1, RPS24, NTN4, MARF1, URM1, DTX4, CIMIP6, NHLH2, PSMD8, EDAR, GRTP1, STAT6, CTHRC1, MADCAM1, TRAF3IP2, VWA1,
DCAF1, ME3, TGIF1, HBP1, TRIM7, PRRG2, NOSIP, SGMS2, SCN2B, CD151, TP53INP1, CMPK1, ST6GALNAC2, EDNRB, PLD5, CRNDE, FNIP2, UPB1, YARS1, KCNJ12, KYAT1, MAEA, RETREG1, BHLHE41, SEC14L1,
PIAS3, PTPRZ1, MSANTD3, BMS1, SH2D4A, HOXA9, KCNK6, TMEM185B, SLC43A3, ZDHHC9, ASPA, ATP5F1B, HOXB3, CHST15, LYPD5, CHRNG, TRMT112, PRDX5, LCE3E, SMAD3, ITGAV, LBH, HRH1, SLC12A9, MAP3K9,
VSNL1, EED, LSM2, PRMT9, FOXP2, PRMT2, APTX, DIPK1A, SLC5A10, HSPB8, MARCHF2, BCAR3, GPT, PPP2R1A, EPHB4, CHCHD1, FRMD4B, KCNA7, CDCP1, WNT7B, RDH13, TP53BP1, DENND2B, C6orf132, GPR132,
CENPP, KCNMA1, RTL8A, CASTOR2, PPP1CA, NPC2, ISCA2, RAB30, MAGOHB, PPME1, C2CD3, USP48, DNMT3A, CNTN1, SCARB1, HPS6, MATR3, TUSC1, CALCOCO2, RIN2, ZNF273, STK40, SHC1, NFKBIZ, KLHL21,
RPL23A, SLC45A4, TNKS2, PCDH1, SMIM23, DCAF5, BIRC3, TVP23C, NDUFS8, NFRKB, TYMSOS, TYMS, LIMS4, LIMS3, HOMEZ, RGL1, LYPLA1, ILDR1, MYLK3, TRIM6-TRIM34, TRIM6, TBC1D14, ZC3H12C, CRTAP, TMEM64,
MBD2, TMBIM6, TTR, FDPS, RIMS2, MET, URI1, STX16, SEMA4A, MAPRE1, ACLY, CSNK1G1, PNPLA1, TFE3, AQP3, SCNN1A, CD14, EIF4EBP2, FCHSD2, CSNK2A3, TINAGL1, PNO1, SKA2, PRR11, ZFP36L1,
ACER3, PDCD5, OST4, SEH1L, DICER1, MAT2B, ABCA7, H3C4, H2BC7, H2AC7, COIL, LOC644090, ZC3HAV1L, ERAP2, KIAA1671, DYNC2I2, ITGB1, DRC8, MCCC2, PRXL2A, AKR1C2, PTGES3, RAB27B, LIMK2, COMMD3-BMI1
